Organism: Mus musculus
Source: Rat Genome Database disease ontology annotations
Evidence codes: IAGP association of genotype and phenotype; ISO sequence orthology

Genes annotated directly (3):
- Aqp4 (aquaporin 4): ISO PMID:20680636
- Polg (polymerase (DNA directed), gamma): ISO from OMIM; ISO from ClinVar PMID:11301032; ISO from ClinVar PMID:11431686; 12 more | susceptibility, IAGP PMID:20142534
- Polrmt (polymerase (RNA) mitochondrial (DNA directed)): ISO from ClinVar PMID:25741868

Disease: Alpers-Huttenlocher syndrome
A mitochondrial DNA depletion syndrome that is characterized by a clinical triad of psychomotor retardation, intractable epilepsy, and liver failure in infants and young children, and has material basis in autosomal recessive inheritance of homozygous or compound heterozygous mutation in the nuclear gene encoding mitochondrial DNA polymerase gamma (POLG) on chromosome 15q26.
Identifier: DOID:0080122
Synonyms: Alper's disease; Alper's syndrome; Alper disease; Alpers' disease or gray-matter degeneration; Alpers diffuse degeneration of cerebral gray matter with hepatic cirrhosis; Alpers disease
Parent terms: is a autosomal recessive disease; is a mitochondrial DNA depletion syndrome; is a cerebral degeneration; is a liver cirrhosis; is a mitochondrial encephalomyopathy; is a Demyelinating Autoimmune Diseases, CNS
